Organism: Danio rerio
Source: Gene Ontology annotations
Aspect: molecular function
Evidence codes: IBA biological aspect of ancestor; IEA electronic annotation

Genes annotated directly (1):
- smpd4: enables, IEA; IBA

GO term: sphingomyelin phosphodiesterase D activity
Catalysis of the reaction: H2O + sphingomyelin = ceramide 1-phosphate + choline + H+.
Identifier: GO:0050290
Parent terms: is a sphingomyelin phosphodiesterase activity
